Rat bite fever
Homo sapiens, Enrichr library Rare Diseases AutoRIF ARCHS4 Predictions

Set type: genes associated with a disease
Resource: https://amp.pharm.mssm.edu/geneshot/

Genes (200):
ABCA2 ABHD8 ABR ADAM11 ADGRB2 ADORA1 AGAP2 AGAP3 AK5 ANKRD24 APBB1 APLP1 ARHGEF25 ARHGEF4 ASPNAT ATP1A3 ATP2B2 ATP2B3 B3GAT1 BCL2L2 BRSK1 BSN CA11 CABP1 CADM3
CALM3 CAMK2A CAMK2B CAMK2N1 CAMKK2 CARNS1 CASKIN1 CCK CDK18 CEND1 CERCAM CHD5 CHN1 CHRM1 CLIP3 CLSTN3 CNP CPLX1 CPLX2 DBNDD2 DIRAS1 DIRAS2 DLG4 DNAJB2 DNAJC6
DNM1 EPB41L1 ERMN FA2H FAIM2 FAM131B FAM163B FBXL16 FBXO2 FGF1 GABBR1 GABRD GAS7 GDI1 GNAO1 GPRC5B GRIN1 HAPLN2 HCN2 HPCA HPCAL4 IDS IGSF8 IQSEC3 ITPK1
JPH3 KCNA2 KCNC1 KCNH3 KCNJ10 KCNJ4 KCNJ9 KCNQ2 KCNS1 KCNT1 KIAA0513 KIF1A KIF5A KLC2 KNDC1 LGI3 LMTK1 LMTK3 LYNX1 MAG MAP1A MAP3K10 MAP6D1 MAPK8IP1 MAPK8IP2
MAPRE3 MOBP MOG MTURN MYRF NAPB NCDN NCS1 NDRG2 NDRG4 NGEF NPTXR NRGN NRXN2 OLFM1 OPALIN PACSIN1 PAQR6 PDZD4 PEX5L PHF24 PHYHIP PI4KA PIP5K1C PLEKHB1
PLEKHH1 PLP1 PNMA8B PPFIA3 PPP2R2C PPP2R5B PPP3R1 PRKAR1B PRKCZ PRNP PRR18 PRRT1 PSD PTGDS QDPR RAB3A RAB6B RALGDS RAP1GAP RAPGEF4 RAPGEF5 RASGRF1 RIMS3 RP5-1187M17.10 RPH3A
RUNDC3A SCAMP5 SCN1B SEPTIN4 SEPTIN5 SIRPA SLC12A5 SLC17A7 SLC1A2 SLC22A17 SLC25A23 SLC6A17 SLC6A7 SLC8A2 SNAP25 SNAP91 SNCB SNPH SPRYD3 SPTAN1 SPTBN4 STMN3 STX1A STX1B STXBP1
SULT4A1 SV2B SYN1 SYN2 SYNGR1 SYP SYT1 TEF THRA TMEM151A TMEM151B TMEM235 TMEM59L TOLLIP TOM1L2 TPPP TTYH2 TUBB4A UNC5A VAMP2 VSNL1 WBP2 YWHAG YWHAH ZNF365
